Organism: Homo sapiens
Source: MSigDB 2026.2.Hs, GO biological process

Members (119):
- ABCB11 (ATP binding cassette subfamily B member 11)
- ABCD1 (ATP binding cassette subfamily D member 1)
- ABCD2 (ATP binding cassette subfamily D member 2)
- ABCD3 (ATP binding cassette subfamily D member 3)
- ABCD4 (ATP binding cassette subfamily D member 4)
- ABHD1 (abhydrolase domain containing 1)
- ABHD2 (abhydrolase domain containing 2, acylglycerol lipase)
- ABHD3 (abhydrolase domain containing 3, phospholipase)
- ACAA1 (acetyl-CoA acyltransferase 1)
- ACAA2 (acetyl-CoA acyltransferase 2)
- ACACB (acetyl-CoA carboxylase beta)
- ACAD10 (acyl-CoA dehydrogenase family member 10)
- ACAD11 (acyl-CoA dehydrogenase family member 11)
- ACADL (acyl-CoA dehydrogenase long chain)
- ACADM (acyl-CoA dehydrogenase medium chain)
- ACADS (acyl-CoA dehydrogenase short chain)
- ACADVL (acyl-CoA dehydrogenase very long chain)
- ACAT1 (acetyl-CoA acetyltransferase 1)
- ACBD5 (acyl-CoA binding domain containing 5)
- ACOT7 (acyl-CoA thioesterase 7)
- ACOT8 (acyl-CoA thioesterase 8)
- ACOX1 (acyl-CoA oxidase 1)
- ACOX2 (acyl-CoA oxidase 2)
- ACOX3 (acyl-CoA oxidase 3, pristanoyl)
- ACOXL (acyl-CoA oxidase like)
- ACTN3 (actinin alpha 3)
- ADIPOQ (adiponectin, C1Q and collagen domain containing)
- ADTRP (androgen dependent TFPI regulating protein)
- AGXT (alanine--glyoxylate aminotransferase)
- AGXT2 (alanine--glyoxylate aminotransferase 2)
- AIG1 (androgen induced 1)
- AKR1A1 (aldo-keto reductase family 1 member A1)
- AKT1 (AKT serine/threonine kinase 1)
- AKT2 (AKT serine/threonine kinase 2)
- AMACR (alpha-methylacyl-CoA racemase)
- AUH (AU RNA binding methylglutaconyl-CoA hydratase)
- BDH2 (3-hydroxybutyrate dehydrogenase 2)
- CES1 (carboxylesterase 1)
- CPT1A (carnitine palmitoyltransferase 1A)
- CPT1B (carnitine palmitoyltransferase 1B)
- CPT2 (carnitine palmitoyltransferase 2)
- CRAT (carnitine O-acetyltransferase)
- CROT (carnitine O-octanoyltransferase)
- CRYL1 (crystallin lambda 1)
- CYP26A1 (cytochrome P450 family 26 subfamily A member 1)
- CYP26B1 (cytochrome P450 family 26 subfamily B member 1)
- CYP26C1 (cytochrome P450 family 26 subfamily C member 1)
- CYP2W1 (cytochrome P450 family 2 subfamily W member 1)
- CYP4A11 (cytochrome P450 family 4 subfamily A member 11)
- CYP4F12 (cytochrome P450 family 4 subfamily F member 12)
- CYP4F2 (cytochrome P450 family 4 subfamily F member 2)
- CYP4F3 (cytochrome P450 family 4 subfamily F member 3)
- DCXR (dicarbonyl and L-xylulose reductase)
- DECR1 (2,4-dienoyl-CoA reductase 1)
- DECR2 (2,4-dienoyl-CoA reductase 2)
- DLAT (dihydrolipoamide S-acetyltransferase)
- ECH1 (enoyl-CoA hydratase 1)
- ECHDC1 (ethylmalonyl-CoA decarboxylase 1)
- ECHDC2 (enoyl-CoA hydratase domain containing 2)
- ECHS1 (enoyl-CoA hydratase, short chain 1)
- ECI1 (enoyl-CoA delta isomerase 1)
- ECI2 (enoyl-CoA delta isomerase 2)
- EHHADH (enoyl-CoA hydratase and 3-hydroxyacyl CoA dehydrogenase)
- ENSG00000293349
- ETFA (electron transfer flavoprotein subunit alpha)
- ETFB (electron transfer flavoprotein subunit beta)
- ETFBKMT (electron transfer flavoprotein subunit beta lysine methyltransferase)
- ETFDH (electron transfer flavoprotein dehydrogenase)
- FAAH (fatty acid amide hydrolase)
- FAH (fumarylacetoacetate hydrolase)
- GCDH (glutaryl-CoA dehydrogenase)
- HACL1 (2-hydroxyacyl-CoA lyase 1)
- HACL2 (2-hydroxyacyl-CoA lyase 2)
- HADH (hydroxyacyl-CoA dehydrogenase)
- HADHA (hydroxyacyl-CoA dehydrogenase trifunctional multienzyme complex subunit alpha)
- HADHB (hydroxyacyl-CoA dehydrogenase trifunctional multienzyme complex subunit beta)
- HAO1 (hydroxyacid oxidase 1)
- HOGA1 (4-hydroxy-2-oxoglutarate aldolase 1)
- HSD17B10 (hydroxysteroid 17-beta dehydrogenase 10)
- HSD17B4 (hydroxysteroid 17-beta dehydrogenase 4)
- IRS1 (insulin receptor substrate 1)
- IRS2 (insulin receptor substrate 2)
- IVD (isovaleryl-CoA dehydrogenase)
- LDHA (lactate dehydrogenase A)
- LDHAL6A (lactate dehydrogenase A like 6A)
- LDHAL6B (lactate dehydrogenase A like 6B)
- LDHB (lactate dehydrogenase B)
- LDHC (lactate dehydrogenase C)
- LDHD (lactate dehydrogenase D)
- LEP (leptin)
- LONP2 (lon peptidase 2, peroxisomal)
- LPIN1 (lipin 1)
- LPIN2 (lipin 2)
- LPIN3 (lipin 3)
- MCAT (malonyl-CoA-acyl carrier protein transacylase)
- MCEE (methylmalonyl-CoA epimerase)
- MFSD2A (MFSD2 lysolipid transporter A, lysophospholipid)
- MIR210 (microRNA 210)
- MLYCD (malonyl-CoA decarboxylase)
- MTLN (mitoregulin)
- NUDT19 (nudix hydrolase 19)
- PCCA (propionyl-CoA carboxylase subunit alpha)
- PCCB (propionyl-CoA carboxylase subunit beta)
- PEX13 (peroxisomal biogenesis factor 13)
- PEX2 (peroxisomal biogenesis factor 2)
- PHYH (phytanoyl-CoA 2-hydroxylase)
- PLA2G15 (phospholipase A2 group XV)
- PLIN5 (perilipin 5)
- PPARA (peroxisome proliferator activated receptor alpha)
- PPARD (peroxisome proliferator activated receptor delta)
- SCP2 (sterol carrier protein 2)
- SLC16A1 (solute carrier family 16 member 1)
- SLC16A3 (solute carrier family 16 member 3)
- SLC25A17 (solute carrier family 25 member 17)
- SLC27A2 (solute carrier family 27 member 2)
- SORD (sorbitol dehydrogenase)
- TWIST1 (twist family bHLH transcription factor 1)
- TYSND1 (trypsin like peroxisomal matrix peptidase 1)
- XYLB (xylulokinase)

Gene list: GOBP_MONOCARBOXYLIC_ACID_CATABOLIC_PROCESS
monocarboxylic acid catabolic process
Exact source: GO:0072329
